positive regulation of organic acid transport
Mus musculus, Gene Ontology annotations

Any process that activates or increases the frequency, rate or extent of the directed movement of organic acids into, out of or within a cell, or between cells, by means of some agent such as a transporter or pore.

Identifier: GO:0032892
Synonyms: up regulation of organic acid transport; up-regulation of organic acid transport; upregulation of organic acid transport
Parent terms: is a regulation of organic acid transport; is a positive regulation of transport
Regulates: positively regulates organic acid transport
Child terms with annotated genes: positive regulation of L-glutamate import across plasma membrane (5); positive regulation of glutamate secretion (19); positive regulation of gamma-aminobutyric acid secretion (7); positive regulation of bile acid secretion (1); positive regulation of glycine import across plasma membrane (1); positive regulation of proline import across plasma membrane (2); positive regulation of aspartate secretion (2); positive regulation of L-lysine import across plasma membrane (1); positive regulation of L-leucine import across plasma membrane (1); positive regulation of L-arginine import across plasma membrane (1); positive regulation of fatty acid transport (27); positive regulation of glutamine transport (1)
Aspect: biological process
Evidence codes: ISO sequence orthology

Genes annotated directly (1):
- Fxyd1 (FXYD domain-containing ion transport regulator 1): involved in, ISO

Further genes annotated to more specific terms (62):
- Fabp3 (fatty acid binding protein 3, muscle and heart)
- Mif (macrophage migration inhibitory factor (glycosylation-inhibiting factor))
- Adora2a (adenosine A2a receptor)
- Snap25 (synaptosomal-associated protein 25)
- Slc36a2 (solute carrier family 36 (proton/amino acid symporter), member 2)
- Dtnbp1 (dystrobrevin binding protein 1)
- Avpr1a (arginine vasopressin receptor 1A)
- Gabbr1 (gamma-aminobutyric acid type B receptor subunit 1)
- Arl6ip1 (ADP-ribosylation factor-like 6 interacting protein 1)
- Pla2g4a (phospholipase A2, group IVA (cytosolic, calcium-dependent))
- Abat (4-aminobutyrate aminotransferase)
- Psen1 (presenilin 1)
- Pla2g6 (phospholipase A2, group VI)
- Ptges (prostaglandin E synthase)
- Pla2r1 (phospholipase A2 receptor 1)
- Mapk9 (mitogen-activated protein kinase 9)
- Map2k6 (mitogen-activated protein kinase kinase 6)
- Tnfsf11 (tumor necrosis factor (ligand) superfamily, member 11)
- Pla2g10 (phospholipase A2, group X)
- Oxt (oxytocin)
- Arhgef11 (Rho guanine nucleotide exchange factor 11)
- Acsl6 (acyl-CoA synthetase long-chain family member 6)
- Abcb11 (ATP-binding cassette, sub-family B member 11)
- Trh (thyrotropin releasing hormone)
- Slc7a5 (solute carrier family 7 (cationic amino acid transporter, y+ system), member 5)
- Grik1 (glutamate receptor, ionotropic, kainate 1)
- Cyp4f15 (cytochrome P450, family 4, subfamily f, polypeptide 15)
- Ptgs2 (prostaglandin-endoperoxide synthase 2)
- Avpr1b (arginine vasopressin receptor 1B)
- Agt (angiotensinogen)
- Slc17a8 (solute carrier family 17 (sodium-dependent inorganic phosphate cotransporter), member 8)
- Kmo (kynurenine 3-monooxygenase)
- Stxbp1 (syntaxin binding protein 1)
- Acsl1 (acyl-CoA synthetase long-chain family member 1)
- Syt4 (synaptotagmin IV)
- Slc6a1 (solute carrier family 6 (neurotransmitter transporter, GABA), member 1)
- Nr3c1 (nuclear receptor subfamily 3, group C, member 1)
- Hrh3 (histamine receptor H3)
- Cltrn (collectrin, amino acid transport regulator)
- Sstr4 (somatostatin receptor 4)
- Avp (arginine vasopressin)
- Edn1 (endothelin 1)
- Htr2c (5-hydroxytryptamine (serotonin) receptor 2C)
- Pla2g3 (phospholipase A2, group III)
- Il1a (interleukin 1 alpha)
- Slc38a3 (solute carrier family 38, member 3)
- Ntsr1 (neurotensin receptor 1)
- Acsl5 (acyl-CoA synthetase long-chain family member 5)
- Dpysl2 (dihydropyrimidinase-like 2)
- Slc12a2 (solute carrier family 12, member 2)
- Ace2 (angiotensin converting enzyme 2)
- Htr6 (5-hydroxytryptamine (serotonin) receptor 6)
- Itgb1 (integrin beta 1 (fibronectin receptor beta))
- Il1b (interleukin 1 beta)
- Rab3gap1 (RAB3 GTPase activating protein subunit 1)
- Erfe (erythroferrone)
- Tnfrsf11a (tumor necrosis factor receptor superfamily, member 11a, NFKB activator)
- P2rx7 (purinergic receptor P2X, ligand-gated ion channel, 7)
- Grin2b (glutamate receptor, ionotropic, NMDA2B (epsilon 2))
- Cck (cholecystokinin)
- Ptger2 (prostaglandin E receptor 2 (subtype EP2))
- P2ry2 (purinergic receptor P2Y, G-protein coupled 2)
